nhr-71 (Nuclear hormone receptor family member nhr-71)
Caenorhabditis elegans, TFLink, small- and large-scale evidence

Targets (1735):
hpo-35, nrde-4, nhr-26, ubxn-2, acox-1.1, nhr-12, prpf-4, immp-1, sas-6, rbm-3.2, mdt-1.2, ttc-7, aqp-10, tns-1, cap-1, natc-1, snr-6, cJTB-like, nfx-1, snfc-5, npp-18, cec-1, emb-5, swsn-9, tag-65,
tag-335, unc-94, daf-3, ipla-2, eea-1, osgl-1, nfya-1, taf-3, col-160, iff-1, rpl-21, gst-42, cept-2, cul-2, knl-2, dod-21, nape-1, ges-1, rabx-5, spt-5, cyp-37B1, arf-6, fkb-1, acl-6, bub-3,
pdi-1, rbmx-2, pch-2, brc-1, rps-6, sti-1, rpl-3, rgs-5, slc-25A42, tmed-10, eif-3.C, eif-3.J, ucr-2.1, rps-5, acs-19, bath-43, rpl-24, inx-7, bir-2, pfd-5, acin-1, pcp-5, rbd-1, prmt-1, srz-11,
twk-25, pas-1, kcc-2, mob-3, abi-1, skih-2, pqn-62, ran-3, col-8, lpd-6, nhl-3, C51G7.1, tbc-1, ubc-7, atm-1, nhr-112, jkk-1, ruvb-2, cyn-12, nasp-2, smo-1, sly-1, fubl-2, nhr-228, shc-1,
swp-1, trpp-10, unc-14, set-21, gar-2, rps-12, hrpa-1, phf-34, let-630, cdt-2, aakg-4, lcmt-1, tag-342, sym-4, taf-6.2, rmh-2, nars-1, Y54G9A.7, klp-11, snr-2, exo-1, snx-1, isw-1, nspe-8, snx-13,
atad-3, lit-1, efhd-1, fcd-2, exos-8, slc-36.4, tyr-1, srd-44, aakg-5, ego-2, madf-9, tbcd-1, lea-1, rps-7, pud-3, uba-2, pms-2, ccch-3, rtfo-1, dph-2, unc-42, grsp-3, cul-4, bath-38, snpn-1,
pqn-51, ubq-2, col-147, rpl-38, pole-1, nhr-9, cdo-1, taf-12, txt-14, pro-3, aip-1, chil-24, grp-1, npp-19, nhr-25, ets-4, fbxc-29, ctns-1, nhr-104, bli-6, kin-1, mett-10, hsp-16.2, cpt-2, sup-9,
pqn-24, eif-3.B, cdk-11.2, wdr-5.3, arv-1, nhr-131, vha-1, jmjc-1, smgl-1, dhs-11, xdh-1, mec-12, psf-3, dhs-13, vps-51, crh-1, nurf-1, hda-6, abce-1, pak-2, nprt-1, fbxb-85, hst-2, osta-1, chch-3,
manf-1, cec-3, sqv-6, rpn-3, dpy-27, crt-1, ttr-37, snr-1, hpr-17, pde-3, hrpf-1, lin-13, disl-2, ile-1, arrd-22, sel-5, ints-4, ptr-24, calu-2, phat-6, nhr-57, txt-13, pmk-2, gon-4, dhs-6,
cyp-13A5, cogc-8, pyr-1, chaf-1, dot-1.1, srx-137, smcl-1, mtm-3, hrpu-1, rec-1, nhr-253, rbbp-5, pqn-87, abu-13, strm-1, trap-2, lin-66, unc-105, nhr-94, dnj-22, erh-1, gut-2, aps-1, mtm-5, mup-4,
sri-19, cyp-25A4, twk-5, pri-1, rpl-17, selt-1.1, gtsf-1, sec-61.B, hpo-40, rpt-1, glrx-10, srbc-58, pmp-5, srx-97, baf-1, dhhc-11, asb-2, npp-5, nep-25, sre-42, chaf-2, arx-5, uggt-1, rhy-1, daf-15,
wrm-1, ints-6, zipt-11, srz-10, mrs-2, atn-1, ccz-1, acy-3, ttr-24, rpy-1, nhr-65, ift-81, mep-1, stn-1, vps-33.2, paf-2, natb-1, nhr-21, cyp-13A8, lin-7, lec-5, lin-61, scpl-1, srv-14, acs-16,
pash-1, ugt-9, ddx-19, fem-2, tbb-1, snpc-3.4, daf-1, unc-89, tag-52, mrck-1, phb-2, srh-271, cyn-3, gtbp-1, str-96, rde-4, gld-2, atg-18, spg-7, enu-3.1, srh-89, cox-6A, bckd-1A, tbc-18, xpo-2,
mnk, mics-1, copz-1, rbg-2, nhr-68, cest-24, tin-9.2, pde-12, dhhc-10, rpl-23, mdf-2, rde-2, wdr-12, trm-1, sym-3, nhr-79, riok-2, ain-1, asic-2, dnj-25, C51G7.5, hmg-4, htz-1, nlp-4, arid-1,
hil-7, ajm-1, efl-1, sur-2, cam-1, asg-1, cct-6, cfim-2, vha-19, rbc-2, ucr-2.2, lpd-2, pho-11, gad-1, exos-4.1, tyr-3, tlp-1, rad-54.L, pld-1, pqn-59, prp-31, din-1, smc-5, tag-267, sws-1,
atg-3, gsy-1, thoc-5, dhs-8, rnf-1, sqv-3, gmps-1, pgph-2, mrpl-20, srh-170, ect-2, ubc-9, txbp-3, ttx-7, nhr-85, lem-2, chin-1, ekl-5, polh-1, lin-9, nhr-36, ari-1.4, grk-2, nhr-189, nspc-17,
ncx-6, szy-20, abhd-5.2, srv-7, ztf-3, anmt-3, vps-24, fbxc-23, mrpl-45, smp-1, sru-1, zen-4, pigx-1, mrpl-49, rbx-2, cct-1, ags-3, tag-278, ppm-1.D, ttr-36, mrpl-39, lir-3, mca-2, lsy-2, nspf-1,
xpa-1, nhr-50, pges-2, vha-8, col-185, mrg-1, ech-1.2, uev-1, mrp-2, gap-3, mut-7, dhs-2, smu-1, umps-1, nac-1, gcn-2, scl-2, krr-1, rpl-4, dmsr-4, zyg-11, eif-2Bbeta, ctg-1, elpc-2, sec-5,
top-2, rbm-3.1, timm-23, exos-2, cku-80, haf-7, impt-1, his-3, rpb-6, mib-1, nhr-32, dnc-3, dcap-1, rfp-1, bet-2, cmk-1, tin-9.1, tag-30, dmsr-14, unc-26, alh-12, eef-1A.1, pign-1, sqrd-1, duo-3,
taf-4, rha-1, ess-2, rpn-6.1, afmd-1, ric-3, lin-28, him-4, rund-1, lron-8, tpa-1, nol-6, ipgm-1, srd-40, drap-1, rpl-36A, svop-1, acer-1, cyl-1, tra-4, gei-6, ntl-11, rsa-2, nhr-56, wdfy-3,
rnh-2, srv-15, mrpl-55, srx-13, cwc-15, nsun-5, ugt-20, tcer-1, lido-13, rpb-11, apt-9, srr-10, ccdc-47, rga-8, mrpl-37, rpoa-12, dur135, kle-2, nhr-31, ints-2, clp-4, idha-1, pxf-1, smg-8, hsp-60,
pfd-6, egl-30, cnp-3, jmjd-1.2, nhl-2, pals-27, taf-7.2, ptr-6, dnj-13, rom-4, cua-1, attf-5, exoc-7, ned-8, ears-2, mlcd-1, set-6, cox-6B, srh-10, srpa-68, nhr-133, klp-19, bcl-7, sms-2, unc-60,
ymel-1, ufbp-1, ref-2, srv-4, cmt-1, mei-1, cpf-2, csb-1, acs-21, mom-1, efr-3, lin-38, ugt-61, nhr-202, str-176, rps-20, tsn-1, lem-3, gfi-3, gly-13, pqn-37, dld-1, syf-2, rom-5, rrsr-1,
crn-1, tiar-1, rbm-28, ran-5, fipp-1, gly-7, tasp-1, mek-5, ric-7, sup-17, mrpl-16, pcbd-1, epg-6, unc-80, wapl-1, nhr-78, sph-1, spat-2, srz-82, clic-1, gln-3, mpz-3, myrf-1, cct-2, pat-6,
nduf-6, chup-1, col-72, sek-3, let-754, gfi-2, nhr-87, algn-10, cul-3, cyp-33A1, spc-1, erfa-3, lis-1, rad-23, dpy-22, nhr-47, pat-4, trm-2A, pir-1, erm-1, mdt-8, his-1, rpl-30, wdr-48, vps-26,
mcrs-1, sup-35, rpb-7, pdp-1, ttr-10, mcm-6, rpl-14, erfa-1, plrg-1, toe-1, ast-1, rfl-1, gfm-1, srlf-36, ztf-23, mif-3, rpt-4, kbp-4, usp-39, let-858, dhhc-1, tads-1, ric-19, gbas-1, tbcb-1,
pinn-1, ceh-20, pmt-1, sftd-3, spds-1, ceh-23, ced-11, abtm-1, wht-3, clec-104, daf-31, ins-39, mppb-1, hpo-29, lep-2, cogc-4, dnj-16, clec-53, zzz-1, fipr-21, nrd-1, set-2, rcor-1, lgc-25, plc-4,
snrp-40.1, rict-1, cyp-33C7, nhr-90, mog-3, rbm-25, syf-1, pph-5, utp-20, rars-1, lin-49, str-90, tag-123, lst-5, lin-2, met-1, mdt-18, sec-16A.2, xbx-9, ubxn-1, mrpl-47, madf-11, copb-2, unc-15, dog-1,
sec-12, inx-13, cic-1, sax-2, ztf-27, hrpu-2, rpl-29, dmd-6, gei-8, grl-11, rnf-121, hil-1, rpl-28, pus-1, pcm-1, asg-2, ptl-1, metl-17, sas-4, hda-11, srp-6, rad-51, mev-1, ncs-4, snx-3,
nhr-206, srbc-5, frm-10, dscc-1, sop-2, nhr-203, fbxc-36, zhit-3, col-103, rod-1, nud-1, spe-41, twk-8, trap-3, ikb-1, eif-6, cyn-4, dnj-9, suco-1, nlp-28, npp-3, nhx-4, pes-5, cyp-33C6, zipt-1,
oac-7, fil-1, exc-15, rsr-1, hxk-2, erd-2.2, fbxa-128, tftc-1, zig-12, col-166, nhr-58, did-2, mcm-4, irg-2, taf-11.1, oatr-1, piit-1, rps-15A, swt-4, rpc-1, ugt-26, pelo-1, ubxn-3, vha-16, vps-33.1,
serp-1.2, hrpf-2, memb-1, stip-1, rps-10, mog-4, pqn-18, twk-24, folt-1, cnb-1, symk-1, arx-7, lin-45, num-1, rps-25, ugt-18, nucb-1, cpg-9, ech-5, cct-3, npp-14, swsn-6, cdc-48.2, sax-7, dvc-1,
ubc-21, hum-2, try-5, pfn-2, cdc-73, usp-3, unc-27, gna-1, knl-1, nfyc-1, ztf-13, pad-1, hmgs-1, rae-1, npp-1, rpn-11, dnj-5, mbf-1, W01C8.5, ttr-25, mrps-25, vig-1, twk-13, dagl-2, hsp-12.6,
npp-16, dhhc-9, cey-2, ncbp-1, spcs-3, alh-1, sip-1, par-2, lpd-7, atg-16.1, ugt-13, mtcu-2, athp-1, prp-19, rpl-26, spe-48, upb-1, mex-1, nhr-188, unc-33, vars-1, pcf-11, twk-10, isy-1, fbxa-84,
pxd-1, nrde-2, dnc-2, grld-1, scc-2, elt-2, col-71, ugt-12, seip-1, msra-1, alg-5, prx-19, let-2, nog-1, bcat-1, srsx-10, rpl-23A.2, mrps-16, fnta-1, syx-5, mff-2, lin-35, uggt-2, riok-1, clec-186,
gly-5, npp-23, elb-1, bmy-1, mrps-15, ceh-2, perm-3, tbck-1, cope-1, srh-129, har-1, pcp-1, mrpl-12, lim-8, nhr-132, rme-1, myrf-2, best-1, sre-41, ptp-3, rcq-5, rnr-1, tgn-38, snu-66, gid-8,
adm-4, mdt-19, nola-3, mans-3, ife-4, rpl-13, mys-1, rde-10, lig-1, hgap-1, rpl-37A, chmp-7, gex-3, hlh-1, pnn-1, syx-3, larp-1, rrf-2, hcp-1, tag-124, tub-2, algn-14, ltd-1, shk-1, nhr-291,
reps-1, uri-1, ostf-4, cyp-33C8, emc-6, marc-6, cisd-3.2, npp-15, coa-4, wdr-46, mtr-4, ubc-12, vps-45, eif-3.I, sod-4, clc-2, ubxn-6, rplp-0, tomm-7, npp-7, hyls-1, cars-1, eor-1, ran-1, ufm-1,
best-23, sru-7, rpoa-1, ctsa-1.1, lst-6, fipr-17, nhr-1, cccp-1, rbx-1, hpo-11, suds-3, cpna-5, pcmd-1, bra-1, gpx-5, san-1, csc-1, rpn-13, lpd-3, tos-1, npp-10, imb-1, rde-8, ppk-3, ubc-18,
algn-6, kin-3, srz-37, his-4, gpc-1, eif-2Bdelta, mcm-5, mnat-1, dpff-1, arle-14, clp-2, mes-2, hst-1, srh-147, vbh-1, dli-1, bmk-1, pisy-1, eif-1.A, rps-27A, mesp-1, phm-2, ceh-21, tnt-3, tag-266,
smgl-2, haf-3, gei-14, rtcb-1, slc-46A, syp-4, zoo-1, gpap-1, pfd-3, rnp-2, nas-10, rps-19, vps-28, ugt-64, dsh-1, kvs-3, epg-8, mab-3, pry-1, nhr-254, zig-7, pals-31, abcf-2, hsb-1, rps-21,
ugt-63, lin-46, bir-1, rpn-12, lbp-9, clec-72, rol-3, git-1, ekl-4, sir-2.2, nhr-158, prcc-1, eat-16, unc-69, sop-3, eif-1, ndc-80, srd-10, zfp-1, eas-1, wip-1, sec-23, frpr-14, fbxa-90, pqn-42,
vha-15, spcs-2, smc-4, kel-1, nstp-6, unc-40, dhhc-7, spd-2, spt-16, pph-4.2, sdc-1, madf-10, cyn-11, cyk-3, gstk-2, hrde-4, fbxa-10, epg-7, ceh-39, spe-6, akap-1, glb-19, elo-6, dnj-1, coh-1,
unc-76, xbx-3, nsun-1, rnt-1, vab-10, nuaf-1, dpl-1, sta-1, rbf-1, tag-281, nbet-1, cpsf-1, ska-3, cpn-3, cpf-1, npp-22, ints-9, tomm-20, unc-112, cash-1, hinf-1, vps-4, oac-14, ima-2, dhhc-14,
coa-3, gst-12, fmo-2, clec-115, atf-6, dhs-9, sys-1, lid-1, rpb-3, pph-4.1, eif-3.E, scc-3, dct-15, fum-1, aco-1, nifk-1, ife-2, mccc-1, fbxa-37, znf-207, pigb-1, lim-9, rpb-12, mix-1, cdk-5,
xrep-4, ima-1, srx-125, ufd-3, hsp-110, ufc-1, tag-18, ltah-1.1, kel-3, kbp-5, dbt-1, atp-3, rsd-3, dcn-1, dhs-1, pghm-1, ntl-2.1, calm-1, rpt-2, dus-2, gyf-1, adah-1, sdha-1, strl-1, rpb-5,
fbxa-3, edc-4, ints-8, let-99, fbxa-141, ahcy-1, nhr-178, emr-1, let-526, gcn-1, ubc-22, ekl-1, gst-13, flp-23, aps-3, myo-3, osm-10, lmd-3, hsr-9, mrps-9, wah-1, pas-4, mrpl-18, cyp-13A10, rpt-3,
attf-3, rog-1, fbxa-222, grd-3, cdk-9, trpp-9, fan-1, cyc-1, csq-1, asd-1, snf-6, rsp-8, mrps-35, nhr-255, mrps-18B, gpr-2, app-1, fzo-1, mrpl-28, eif-3.D, gob-1, mat-1, pbs-1, cyn-1, jnk-1,
clec-78, pif-1, sna-2, srw-145, tag-340, orc-5, acdh-9, ttr-47, hel-1, sri-5, mrpl-34, ech-4, ins-35, txt-5, hil-2, lec-2, unc-59, bath-40, nmt-1, chk-1, nol-56, lin-23, sftb-2, adt-2, cisd-1,
fbxc-33, fbxc-19, dxbp-1, sor-3, gmeb-1, smk-1, rpb-8, tln-1, dpy-31, kup-1, lpd-9, pas-7, zyg-1, pafo-1, psf-2, dyf-2, ttr-45, cdc-6, cest-5.1, pals-22, ccnk-1, idhg-1, epn-1, ifp-1, coq-5,
daf-22, mak-2, cpg-3, lmd-1, bre-5, slc-25A32, npp-8, his-48, prp-8, emb-4, mrpl-9, tag-72, nath-10, cdt-1, gpb-2, atg-9, mec-5, arrd-4, lev-9, ztf-9, pbs-7, cdc-14, cyp-34A8, tnt-2, eif-2gamma,
rme-4, exos-3, bath-42, kbp-3, daf-16, ergi-3, rad-54.L2, ubh-4, snf-12, mrps-28, dur-1, ave-1, hmg-20, rig-1, oga-1, sri-33, math-33, gss-1, set-16, wdr-5.2, acdh-13, tufm-1, ints-5, rbr-2, btbd-10,
hmit-1.1, phb-1, pck-1, npp-13, unc-50, uba-5, pkg-2, pole-4, cyn-8, mlc-2, tipn-1, sre-1, rbg-1, spl-2, rab-18, exos-9, srr-4, srx-47, rps-13, atg9, orc-3, sams-3, nhr-252, lin-36, nol-58,
ran-4, dnj-19, hpo-9, ugt-58, pyk-2, gcc-1, clec-149, ckb-4, nol-14, ceh-38, sas-5, eef-1B.2, spe-39, sucl-1, bag-1, stl-1, snpc-4, ile-2, zipt-9, rpn-2, aipl-1, mans-4, mcp-1, nuo-2, atg-16.2,
pbo-6, nhr-66, ncs-3, hcp-3, mcm-3, rab-7, lsm-6, irld-6, cdc-48.1, npp-2, scpl-3, sds-22, rib-2, twk-43, hcp-6, cfim-1, nlp-59, rsl-24D1, atgp-2, zip-4, hxk-3, acl-1, mboa-7, cap-2, rbm-7,
rde-3, algn-13, slc-30A9, cyb-1, sma-2, abhd-3.2, rps-29, pcaf-1, wrb-1, cnk-1, tres-1, ceclc-5, srsx-18, plp-2, aha-1, irld-11, cdk-1, ifbp-1, nhr-256, let-711, gst-31, ztf-17, sbt-1, mpdu-1, cgh-1,
taf-8, kbp-1, drr-2, rpl-19, clec-91, rga-2, cebp-2, cra-1, sdz-35, gmn-1, mel-32, vps-2, irx-1, col-148, ddp-1, ttll-4, abhd-12, eif-3.H, thoc-3, lec-1, rpl-15, ttc-37, nhr-196, lmd-2, vps-25,
rack-1, sec-3, spn-4, rpl-9, apb-1, cri-2, unc-37, phf-10, jtr-1, pig-1, nekl-4, cdk-12, sam-4, scav-3, tfg-1, mcu-1, nhr-46, ugtp-1, cogc-3, ppgn-1, vps-37, nhr-152, lig-4, mafr-1, smc-3,
dcs-1, swsn-1, dif-1, thoc-7, slc-25A37, rnp-6, gpa-12, rps-27, fmo-5, soc-2, sre-27, abcf-3, ftt-2, slo-2, col-167, sta-2, ifg-1, micu-1, vps-39, nhr-15, pcn-1, maph-1.1, atp-1, moe-3, cpr-3,
air-2, hut-1, cyp-29A4, rfc-2, malt-1, moc-1, plpp-1.2, metl-1, akap-17A, pgp-4, fbxb-58, ttc-4, cyk-4, lntl-1, nefr-1, lec-4, zip-11, gbf-1, srz-23, mab-5, nhr-237, dnj-11, alh-9, ced-9, nipa-1,
col-2, wts-1, rsu-1, rpl-7A, let-716, gfl-1, ama-1, tsp-20, iars-1, gst-27, dnsn-1, cct-7, cdkr-3, tmed-1, hex-3, daf-10, ipla-3, mrpl-17, idh-2, emb-1, elo-1, dnj-10, coh-3, ppm-1.G, let-607,
algn-5, swt-3, cec-5, fbxb-88, srz-62, tmbi-4, mrps-24, rsa-1, mrps-12, glr-6, pbs-3, clec-87, srb-19, rpl-11.2, egrh-2, dhp-1, eaf-1, elt-1, lex-1, spe-46, lrk-1, mma-1, ugt-11, imb-2, ndx-6,
col-55, cyp-33C4, sax-1, imb-3, nos-3, idhb-1, sep-1, txdc-9, sptl-3, lgg-3, aakg-3, mrps-31, bub-1, spd-1, arrd-18, cct-8, mdt-6, ddx-17, dnj-14, spp-8, srh-16, cacn-1, frg-1, gbb-2, mrpl-23,
nhr-182, iff-2, rpl-35, xnd-1, sup-46, mre-11, fln-2, sgt-1, mrps-17, sfxn-1.2, zwl-1, exos-7, dhs-21, snf-11, hsp-16.41, anmt-2, sel-10, hpo-8, tsp-21, metr-1, acy-1, noca-1, rpn-7, pcrg-1, ceh-92,
sco-1, mcd-1, lin-15B, lsm-5, snt-2, eif-2beta, glit-1, metl-2, ttll-11, ints-1, mrpl-40, smr-1, ttc-36, ets-6, slt-1, hat-1, mys-4, cyn-15, pqn-48, let-391, kynu-1, cox-6C, unc-61, sdz-1, cel-1,
cnnm-2, ant-1.1, pbs-2, Y74C10AM.1, nrf-5, nol-10, paa-1, romo-1, srab-8, pdr-1, mogs-1, rps-4, nhr-198, kin-32, mrpl-1, mig-5, tiar-2, evl-14, srbc-54, chd-7, haao-1, maph-9, eel-1, nyn-2, aqp-9,
puf-12, hst-6, pix-1, mrpl-35, snx-17, dohh-1, nhr-119, asd-2, ivns-1, otub-2, fubl-3, hsp-6, urm-1, aly-2, sod-2, wdr-60, sacm-1L, efa-6, ugt-49, pho-4, knl-3, cysl-3, cox-14, pdl-1, ceh-13,
nxf-1, rde-12, exoc-8, tufm-2, arrd-19, pas-3, agef-1, tag-280, swt-1, nhr-258, dao-5, drn-1, mau-2, taf-11.3, ire-1, pqn-41, aps-2, set-26, bra-2, abhd-11.2, jmjd-4, tpp-2, lin-40, nep-26, rgr-1,
rme-6, pfd-4, dcp-66, unc-36, toca-1, smg-1, dlc-3, pvf-1, mcm-2, smu-2, clh-5, ekl-6, gly-9, scyl-1, dnj-7, nuo-1, srg-15, jhdm-1, lam-1, nhr-154, hgo-1, pab-1, abcf-1, kvs-5, meg-3,
hint-3, eor-2, epi-1, slrp-1, srpa-72, sec-24.1, orc-1, cee-1, his-2, wee-1.3
